Statin Pathway
Mus musculus, miEAA, miRPathDB WikiPathways mature

microRNAs (6):
mmu-miR-33-5p, mmu-miR-33-3p, mmu-miR-340-3p, mmu-miR-1941-5p, mmu-miR-1938, mmu-miR-467b-5p
